Organism: Mus musculus
Source: miEAA, miRWalk GO mature

microRNAs (4):
- mmu-miR-124-3p
- mmu-miR-1a-3p
- mmu-miR-340-5p
- mmu-miR-145a-5p

microRNA set: GO0005865 striated muscle thin filament
